Organism: Danio rerio
Source: Alliance of Genome Resources disease annotations
Evidence codes: IEA electronic annotation

Associated genes (1):
- irf8 (interferon regulatory factor 8): implicated via orthology, IEA based on IRF8 (Hsa)

Disease: immunodeficiency 32B
A monocyte, dendritic cell, and NK cell deficiency characterized by defects in monocyte, dendritic cell, and natural killer (NK) cell development or function resulting recurrent infections particularly viral nfections that has material basis in homozygous or compound heterozygous mutation in the IRF8 gene on chromosome 16q24.1.
Identifier: DOID:0111985
Synonyms: IMD32B; IMMUNODEFICIENCY 32B, MONOCYTE AND DENDRITIC CELL DEFICIENCY, AUTOSOMAL RECESSIVE; IRF8 DEFICIENCY, AUTOSOMAL RECESSIVE; monocyte and dendritic cell deficiency, autosomal recessive
Parent terms: is a autosomal recessive disease; is a monocyte, dendritic cell, and NK cell deficiency; is a leukocyte disease
